Relations of Homo sapiens DSPP in MSigDB transcription factor motif sets, through Pathway Commons

DSPP has its expression controlled by GATA1; GATA6; GFI1; HOXA9; IRF1; LHX3; MEF2A; MEIS1; PRRX2; VSX1.